Organism: Homo sapiens
Source: GenCC gene-disease validity submissions

Genes (1):
- QDPR: definitive (autosomal recessive, ClinGen) PMID:2116088 PMID:3033643; strong (autosomal recessive, Labcorp Genetics (formerly Invitae)) PMID:261630 PMID:7627180; supportive (autosomal recessive, Orphanet) PMID:9744478; definitive (autosomal recessive, G2P) PMID:2116088 PMID:8326489; 1 more

Disease: dihydropteridine reductase deficiency
Identifier: MONDO:0009862
